# spondylometaphyseal dysplasia Algerian type

Organism: Mus musculus
Source: Alliance of Genome Resources disease annotations
Evidence codes: IEA electronic annotation

A spondylometaphyseal dysplasia characterized by a short trunk and severe genu valgum and that has material basis in heterozygous mutation in the COL2A1 gene on chromosome 12q13.

Associated genes (1):
- Col2a1 (collagen, type II, alpha 1): implicated via orthology, IEA based on COL2A1 (Hsa)

Identifier: DOID:0112296
Synonyms: SMDALG; spondylometaphyseal dysplasia, Schmidt type; spondylometaphyseal dysplasia with severe genu valgum
Parent terms: is a spondylometaphyseal dysplasia
